Gene list: DNAH2
Species: Homo sapiens
Database: Harmonizome dataset Pathway Commons Protein-Protein Interactions
Description: dynein, axonemal, heavy chain 2. Dyneins are microtubule-associated motor protein complexes composed of several heavy, light, and intermediate chains. The axonemal dyneins, found in cilia and flagella, are components of the outer and inner dynein arms attached to the peripheral microtubule doublets. DNAH2 is an axonemal inner arm dynein heavy chain (Chapelin et al., 1997 [PubMed 9256245]).[supplied by OMIM, Mar 2008] (NCBI Entrez Gene Database, 146754)
Link: http://www.ncbi.nlm.nih.gov/gene/146754
Set type: interacting protein
Association: protein-protein associations from low-throughput or high-throughput protein-protein interaction data
Measurement: association by data aggregation

Genes (214):
RPS9, RBM14, TF, RSL1D1, LYAR, DNAJB11, RPL36AL, HACD3, CAPRIN1, GSN, LARP4, HNRNPAB, STAU1, THRAP3, RPL11, HNRNPK, RPL5, YTHDF2, RPL13, WDR36, HDAC2, SPTBN1, UNC45A, HNRNPA1L2, EP400,
INTS1, RBBP4, ACTR3, JUP, ILF3, RPS6, RPL7, RUVBL2, RPS2, TFRC, CHD4, GLYR1, PGAM5, DEK, DDX17, RPL10, RPL4, DHX15, LARP1, RPS23, ATP5F1B, GOLGA2, ESR1, RPL15, RPL18A,
HNRNPM, EIF4G3, GNB2, NUP153, HNRNPU, RPLP0, SRSF2, RPS15A, CAPZB, TOP1, RRP12, AKAP8, SHOC2, NOP2, PABPC1, TRIP12, TBL2, YBX3, AP2M1, DDX27, DDX3X, RPL19, TOP2A, NUMA1, SNRPD1,
DKC1, RPS16, EIF4A1, RPS24, RPL24, MKI67, RPL18, DHX9, SRRM1, HNRNPA1, MYO1B, EWSR1, EPB41L5, MYBBP1A, MYO6, DDX21, NOP58, PARP1, RPL37A, UPF1, RPS26, MYO1C, EIF4G1, RPL6, TOP2B,
DECR1, SPTAN1, ARSB, FMR1, AIFM1, BCLAF1, GNL3, DDX5, HSPA8, AHNAK, ATP9A, RBMX, PRKDC, MRPS9, RPS3, G3BP1, RUVBL1, MTDH, SRSF6, MYH14, RPL14, FLNA, RPL22, BRI3BP, RBM28,
DDX50, RPL3, RPL27A, EFTUD2, NOP56, DBN1, HNRNPA2B1, SUPT16H, RPL10A, SRRM2, PPP1CA, SRSF7, DHX30, SRPK2, SCYL2, ATAD3A, UBAP2L, RBBP7, ILF2, GNB4, GTPBP4, HDAC1, CLTC, MYL6, LUC7L3,
RBM39, GNB1, SRPK1, NAT10, RPS13, MIDEAS, FUS, ACTC1, NPM1, HSPA1B, HNRNPA0, FTSJ3, PELP1, HNRNPD, YBX1, G3BP2, HNRNPUL1, RPL7A, RPL36, HNRNPR, SLC25A5, PSIP1, UTP3, DDX54, RPL13A,
UBB, GNL2, RPS4X, NRF1, SRSF1, RPSA, ALKBH7, RPL8, RPN1, HSPA5, NUCLEOLIN, FLNB, RPS12, POP1, IQGAP1, DDX18, MYH9, HNRNPA3, TCOF1, HSPA9, RPS14, HNRNPF, RPS20, RPS3A, RPL36A,
ACTB, RPN2, COPS5, PRP4K, UBTF, HSPD1, RPL17, RPS8, U2AF2, LUZP2, ACTN1, ACTR2, RPL23A, LACTB
